# microfilament motor activity

Organism: Danio rerio
Source: Gene Ontology annotations
Aspect: molecular function
Evidence codes: IBA biological aspect of ancestor; IEA electronic annotation

A motor activity that generates movement along a microfilament, driven by ATP hydrolysis.

Genes annotated directly (1):
- myo9aa (myosin IXAa): enables, IEA; IBA

Genes annotated directly: enables, IBA (25):
myh11a, myh11b, myh7, myh7ba, myh7bb, myh7l, myh9a, myha, myhb, myhz1.1, myhz1.1l, myhz1.2, myhz1.3, myl1, myo1ca, myo1d, myo1f, myo1g, myo1ha, myo5ab, myo5b, myo5c, myo6a, myo6b, zgc:153867

Genes annotated directly: enables, IEA (4):
- myo3a (myosin IIIA)
- myo9ab (myosin IXAb)
- myo9b (myosin IXb)
- myo9bl (myosin IXb-like)

Identifier: GO:0000146
Synonyms: actin filament motor activity; actin-activated ATPase activity; actin-dependent ATPase activity; actin-filament motor activity
Parent terms: is a cytoskeletal motor activity; is a polypeptide conformation or assembly isomerase activity; is a ATP-dependent activity
